Organism: Mus musculus
Source: Alliance of Genome Resources disease annotations
Evidence codes: IEA electronic annotation

Associated genes (1):
- Brd4 (bromodomain containing 4): implicated via orthology, IEA based on BRD4 (Hsa)

Disease: Cornelia de Lange syndrome 6
A Cornelia de Lange syndrome characterized by malformations affecting multiple systems that has material basis in heterozygous mutation in the BRD4 gene on chromosome 19p13.
Identifier: DOID:0060970
Synonyms: CDLS6
Parent terms: is a autosomal dominant disease; is a Cornelia de Lange syndrome
